# Endocrine cells, Islets

Organism: Homo sapiens
Source: singleCellBase
Tissue: Islets

Markers, PMID 30380031 (1):
XK

Markers, PMID 30380031 (1):
GHSR

Markers, PMID 30380031 (2):
SSTR1, SSTR2

Markers, PMID 30380031 (2):
- serpin family A member 1
- SPINK1 (serine peptidase inhibitor Kazal type 1)

Markers, PMID 30380031 (1):
ACSL1

Markers, PMID 30380031 (1):
- beta-defensin protein

Markers, PMID 30380031 (2):
- RBP4 (retinol binding protein 4)
- TTR (transthyretin)

Markers, PMID 30380031 (2):
- TM4SF4 (transmembrane 4 L six family member 4)
- transmembrane 4 L six family member 5

Markers, PMID 30380031 (1):
HES4

Subtypes: Epsilon cells
Papers: Gene Signature of the Human Pancreatic e Cell
